Organism: Macaca mulatta
Source: Gene Ontology annotations
Aspect: molecular function
Evidence codes: IEA electronic annotation

Genes annotated directly (1):
- DNMT1 (DNA methyltransferase 1): enables, IEA

GO term: histone H3K23ub reader activity
A histone reader that recognizes a histone H3 ubiquitinated at lysine 23.
Identifier: GO:0140257
Parent terms: is a histone H3 reader activity
